TCF12 (part 4 of 4)
Homo sapiens, Harmonizome dataset ENCODE Transcription Factor Targets

transcription factor 12. The protein encoded by this gene is a member of the basic helix-loop-helix (bHLH) E-protein family that recognizes the consensus binding site (E-box) CANNTG. This encoded protein is expressed in many tissues, among them skeletal muscle, thymus, B- and T-cells, and may participate in regulating lineage-specific gene expression through the formation of heterodimers with other bHLH E-proteins. Several alternatively spliced transcript variants of this gene have been described, but the full-length nature of some of these variants has not been determined. [provided by RefSeq, Jul 2008] (NCBI Entrez Gene Database, 6938)

Link: http://www.ncbi.nlm.nih.gov/gene/6938
Set type: transcription factor
Association: target gene-transcription factor associations by binding of transcription factor near transcription start site of gene
Measurement: transcription factor DNA-binding by ChIP-seq

Genes, continued:
MSH4, MSH6, MSI1, MSI2, MSL1, MSL2, MSL3B, MSLN, MSLNL, MSMB, MSMO1, MSN, MSRA, MSRB1, MSRB2, MSRB3, MSS51, MST1, MST1L, MST1P2, MST1R, MSTN, MSTO1, MSTO2P, MSX1,
MSX2, MSX2P1, MT1A, MT1DP, MT1E, MT1F, MT1X, MT2A, MT3, MTA1, MTA2, MTA3, MTAP, MTARC1, MTARC2, MTBP, MTCH1, MTCH2, MTCL1, MTCP1, MTDH, MTERF1, MTERF2, MTERF3, MTERF4,
MTF1, MTF2, MTFMT, MTFP1, MTFR1, MTFR1L, MTFR2, MTG1, MTG2, MTHFD1, MTHFD1L, MTHFD2, MTHFD2L, MTHFR, MTHFS, MTHFSD, MTIF2, MTIF3, MTLN, MTM1, MTMR1, MTMR10, MTMR11, MTMR12, MTMR14,
MTMR2, MTMR3, MTMR4, MTMR6, MTMR7, MTMR9, MTMR9LP, MTNAP1, MTNR1A, MTO1, MTOR, MTPAP, MTPN, MTR, MTRES1, MTRF1, MTRF1L, MTRFR, MTRNR2L1, MTRNR2L10, MTRNR2L2, MTRNR2L3, MTRNR2L4, MTRNR2L6, MTRNR2L8,
MTRR, MTSS1, MTSS2, MTTP, MTUS1, MTX1, MTX2, MTX3, MUC1, MUC2, MUC20, MUC5B, MUCL3, MUL1, MUM1, MUS81, MUSK, MUSTN1, MUTYH, MVB12A, MVD, MVK, MVP, MX2, MXD1,
MXD3, MXD4, MXI1, MXRA7, MXRA8, MYADM, MYB, MYBBP1A, MYBL1, MYBL2, MYBPC2, MYBPH, MYC, MYCBP, MYCBP2, MYCBPAP, MYCL, MYCN, MYCNOS, MYCT1, MYD88, MYDGF, MYEF2, MYEOV, MYF6,
MYG1, MYH10, MYH11, MYH14, MYH16, MYH3, MYH7B, MYH9, MYL1, MYL11, MYL12A, MYL12B, MYL5, MYL6, MYL6B, MYL9, MYLIP, MYLK, MYLK-AS1, MYLK3, MYNN, MYO10, MYO15B, MYO16, MYO18A,
MYO19, MYO1B, MYO1C, MYO1D, MYO1E, MYO1F, MYO1G, MYO3B, MYO5A, MYO5B, MYO5C, MYO6, MYO7A, MYO9A, MYO9B, MYOCD, MYOD1, MYOF, MYOG, MYOM2, MYOM3, MYORG, MYOZ2, MYPN, MYPOP,
MYRF-AS1, MYRIP, MYSM1, MYZAP, MZB1, MZF1, MZT1, MZT2A, MZT2B, N4BP1, N4BP2, N4BP2L1, N4BP2L2, N4BP3, NAA15, NAA16, NAA20, NAA25, NAA30, NAA35, NAA38, NAA40, NAA50, NAA80, NAAA,
NAALAD2, NAB1, NAB2, NABP1, NABP2, NACA, NACAD, NACC1, NACC2, NADK, NADK2, NADSYN1, NAE1, NAF1, NAGA, NAGK, NAGLU, NAGPA, NAIF1, NAIP, NAMPT, NANOG, NANOS1, NANP, NANS,
NAP1L1, NAP1L3, NAP1L4, NAPA, NAPB, NAPEPLD, NAPG, NAPRT, NAPSA, NAPSB, NARF, NARS1, NARS2, NASP, NAT10, NAT14, NAT8B, NAT9, NATD1, NAV1, NAXD, NAXE, NBAS, NBEA, NBEAL1,
NBEAL2, NBL1, NBN, NBPF1, NBPF10, NBPF11, NBPF15, NBPF3, NBPF9, NBR1, NBR2, NCALD, NCAM1, NCAPD2, NCAPD3, NCAPG, NCAPG2, NCAPH, NCAPH2, NCBP1, NCBP2, NCBP3, NCCRP1, NCDN, NCEH1,
NCF1, NCF1B, NCF1C, NCF2, NCF4, NCK1, NCK2, NCKAP1, NCKAP5, NCKAP5L, NCKIPSD, NCLN, NCOA2, NCOA3, NCOA4, NCOA5, NCOA6, NCOA7, NCOR1, NCOR2, NCR2, NCR3LG1, NCRUPAR, NCSTN, NDC1,
NDC80, NDE1, NDEL1, NDFIP1, NDFIP2, NDNF, NDOR1, NDRG1, NDRG3, NDRG4, NDST1, NDST2, NDST3, NDUFA1, NDUFA10, NDUFA11, NDUFA12, NDUFA13, NDUFA2, NDUFA3, NDUFA5, NDUFA6, NDUFA7, NDUFA8, NDUFA9,
NDUFAB1, NDUFAF1, NDUFAF2, NDUFAF3, NDUFAF4, NDUFAF5, NDUFAF6, NDUFAF7, NDUFAF8, NDUFB1, NDUFB10, NDUFB11, NDUFB2, NDUFB3, NDUFB4, NDUFB5, NDUFB6, NDUFB7, NDUFB8, NDUFB9, NDUFC1, NDUFC2, NDUFC2-KCTD14, NDUFS1, NDUFS2,
NDUFS3, NDUFS4, NDUFS5, NDUFS6, NDUFS7, NDUFS8, NDUFV1, NDUFV2, NDUFV3, NEAT1, NEBL, NECAB3, NECAP1, NECAP2, NECTIN1, NECTIN2, NECTIN3, NECTIN3-AS1, NECTIN4, NEDD1, NEDD4, NEDD4L, NEDD8, NEDD8-MDP1, NEDD9,
NEFH, NEFL, NEFM, NEGR1, NEIL1, NEIL2, NEIL3, NEK1, NEK10, NEK11, NEK2, NEK3, NEK4, NEK5, NEK6, NEK7, NEK8, NEK9, NELFA, NELFB, NELFCD, NEMF, NENF, NEO1, NES,
NET1, NETO2, NEU1, NEU3, NEURL1, NEURL1B, NEURL2, NEURL3, NEURL4, NEUROD1, NEUROD4, NEUROG1, NEUROG2, NEUROG3, NEXMIF, NEXN, NF1, NF2, NFAT5, NFATC1, NFATC2, NFATC2IP, NFATC3, NFATC4, NFE2,
NFE2L1, NFE2L2, NFE2L3, NFIA, NFIC, NFIL3, NFKB1, NFKB2, NFKBIA, NFKBIB, NFKBID, NFKBIE, NFKBIL1, NFKBIZ, NFRKB, NFS1, NFU1, NFX1, NFXL1, NFYA, NFYB, NFYC, NGDN, NGFR, NGLY1,
NGRN, NHEJ1, NHLH2, NHLRC1, NHLRC2, NHLRC3, NHLRC4, NHP2, NHS, NHSL1-AS1, NHSL2, NHSL3, NIBAN1, NIBAN2, NIBAN3, NICN1, NICOL1, NID1, NID2, NIF3L1, NIFK, NIN, NINJ1, NINL, NIP7,
NIPA1, NIPA2, NIPAL1, NIPAL2, NIPAL3, NIPBL, NIPSNAP1, NIPSNAP2, NIPSNAP3A, NIPSNAP3B, NISCH, NIT1, NIT2, NKAIN1, NKAIN2, NKAIN3, NKAP, NKAPD1, NKAPP1, NKD1, NKG7, NKIRAS1, NKIRAS2, NKRF, NKTR,
NKX1-2, NKX2-1, NKX2-2, NKX2-3, NKX2-4, NKX2-5, NKX2-6, NKX2-8, NKX3-1, NKX3-2, NKX6-1, NLE1, NLGN1, NLGN4X, NLK, NLN, NLRC3, NLRP1, NLRP10, NLRP14, NLRX1, NMB, NMBR, NMD3, NME1,
NME1-NME2, NME2, NME3, NME4, NME6, NME7, NME9, NMI, NMNAT1, NMNAT2, NMNAT3, NMRAL1, NMRAL2P, NMRK1, NMRK2, NMT1, NMT2, NMU, NMUR1, NNMT, NNT, NOA1, NOB1, NOC2L, NOC3L,
NOC4L, NOCT, NOD1, NOD2, NODAL, NOG, NOL10, NOL11, NOL12, NOL3, NOL4, NOL4L, NOL6, NOL7, NOL8, NOL9, NOLC1, NOM1, NOMO1, NOMO2, NOMO3, NONO, NOP10, NOP14, NOP14-AS1,
NOP16, NOP2, NOP53, NOP56, NOP58, NOP9, NOPCHAP1, NOS1AP, NOS3, NOSIP, NOTCH1, NOTCH2, NOTCH2NLA, NOTCH3, NOTUM, NOVA1, NOX5, NOXA1, NOXO1, NOXRED1, NPAS1, NPAS2, NPAS3, NPAS4, NPAT,
NPB, NPBWR1, NPC1, NPC2, NPDC1, NPEPL1, NPEPPS, NPFF, NPFFR1, NPHP3, NPHP3-ACAD11, NPHP3-AS1, NPHP4, NPHS1, NPIPB3, NPL, NPLOC4, NPM1, NPM2, NPM3, NPNT, NPPA-AS1, NPPB, NPPC, NPR1,
NPR3, NPRL2, NPRL3, NPTN, NPTX1, NPTXR, NPY1R, NPY4R, NQO1, NQO2, NR0B1, NR0B2, NR1D1, NR1D2, NR1H2, NR1H3, NR1H4, NR2C1, NR2C2, NR2C2AP, NR2E1, NR2E3, NR2F1, NR2F2, NR2F6,
NR3C1, NR3C2, NR4A1, NR4A2, NR4A3, NR5A2, NR6A1, NRAD1, NRAP, NRARP, NRAS, NRBF2, NRBP1, NRBP2, NRCAM, NRDC, NRDE2, NREP, NRF1, NRG2, NRG3, NRG4, NRIP1, NRIP3, NRK,
NRL, NRM, NRN1, NRN1L, NRON, NRP1, NRP2, NRROS, NRSN2, NRTN, NRXN2, NRXN3, NSA2, NSD1, NSDHL, NSF, NSFL1C, NSG1, NSG2, NSL1, NSMAF, NSMCE1, NSMCE2, NSMCE3, NSMCE4A,
NSRP1, NSUN2, NSUN3, NSUN4, NSUN5, NSUN5P1, NSUN5P2, NSUN6, NSUN7, NT5C, NT5C2, NT5C3A, NT5C3B, NT5DC1, NT5DC2, NT5DC3, NT5E, NT5M, NTAN1, NTHL1, NTMT1, NTMT2, NTN1, NTN4, NTNG1,
NTPCR, NTRK1, NTRK2, NTRK3, NTSR1, NTSR2, NUAK1, NUAK2, NUB1, NUBP1, NUBP2, NUBPL, NUCB1, NUCB2, NUCKS1, NUCLEOLIN, NUDC, NUDCD1, NUDCD2, NUDCD3, NUDT1, NUDT12, NUDT13, NUDT14, NUDT15,
NUDT16, NUDT16L1, NUDT16L2P, NUDT17, NUDT18, NUDT19, NUDT2, NUDT21, NUDT22, NUDT3, NUDT4, NUDT4B, NUDT5, NUDT6, NUDT7, NUDT8, NUDT9, NUF2, NUFIP1, NUFIP2, NUMA1, NUMB, NUMBL, NUP107, NUP133,
NUP153, NUP155, NUP160, NUP188, NUP205, NUP210, NUP210L, NUP214, NUP35, NUP37, NUP42, NUP43, NUP50, NUP54, NUP58, NUP62, NUP62CL, NUP85, NUP88, NUP93, NUP98, NUPR1, NUS1, NUSAP1, NUTF2,
NVL, NWD1, NWD2, NXF1, NXN, NXNL2, NXPE3, NXPH1, NXPH3, NXPH4, NXT1, NXT2, NYAP1, NYNRIN, NYX, OAF, OARD1, OAS1, OAS3, OASL, OAT, OAZ1, OAZ2, OAZ3, OBSL1,
OC90, OCA2, OCEL1, OCIAD1, OCIAD2, OCLN, OCRL, ODAD1, ODAD3, ODC1, ODF2, ODF2L, ODF4, ODR4, OFD1, OGA, OGDH, OGDHL, OGFOD1, OGFOD2, OGFOD3, OGFRL1, OGG1, OGN, OGT,
OIP5, OIP5-AS1, OLA1, OLFM2, OLFM3, OLFML2A, OLFML2B, OLFML3, OLIG2, OLMALINC, OMA1, OMD, ONECUT1, ONECUT2, OPA1, OPA3, OPCML, OPHN1, OPLAH, OPN3, OPN4, OPRL1, OPRM1, OPTN, OR10K2,
OR13C2, OR1D5, OR1F2P, OR2A14, OR2A20P, OR2A9P, OR2F2, OR2L13, OR2T1, OR2T2, OR2T27, OR2T35, OR4D1, OR4F16, OR4F21, OR4F29, OR4F3, OR4F6, OR7E91P, ORAI1, ORAI3, ORC1, ORC2, ORC3, ORC4,
ORC5, ORC6, ORM1, ORM2, ORMDL1, ORMDL2, ORMDL3, OS9, OSBP, OSBP2, OSBPL10, OSBPL11, OSBPL1A, OSBPL2, OSBPL3, OSBPL5, OSBPL6, OSBPL7, OSBPL8, OSBPL9, OSCAR, OSCP1, OSER1, OSGEP, OSGEPL1,
OSGIN1, OSGIN2, OSMR, OSR1, OSR2, OST4, OSTC, OSTF1, OSTM1, OTOA, OTOAP1, OTOP2, OTP, OTUB1, OTUB2, OTUD1, OTUD3, OTUD4, OTUD5, OTUD6B, OTUD7B, OTULIN, OTX1, OTX2, OTX2-AS1,
OVCA2, OVOL1, OVOL2, OXA1L, OXCT1, OXCT2, OXLD1, OXNAD1, OXR1, OXSM, OXSR1, OXT, OXTR, P2RX2, P2RX4, P2RX5, P2RX5-TAX1BP3, P2RX6, P2RX6P, P2RX7, P2RY1, P2RY11, P2RY2, P2RY8, P3H1,
P3H2, P3H3, P3H4, P4HA1, P4HA2, P4HB, P4HTM, PA2G4, PA2G4P4, PAAF1, PABIR1, PABPC1, PABPC1L, PABPC4, PABPC4L, PABPN1, PACRG, PACRGL, PACS1, PACS2, PACSIN2, PACSIN3, PADI2, PADI3, PADI4,
PAF1, PAFAH1B1, PAFAH1B2, PAFAH1B3, PAFAH2, PAG1, PAGR1, PAICS, PAIP1, PAIP2, PAIP2B, PAK1, PAK1IP1, PAK2, PAK4, PAK6-AS1, PALB2, PALD1, PALLD, PALM, PALM2AKAP2, PALM3, PALMD, PALS1, PALS2,
PAM, PAM16, PAMR1, PAN2, PAN3, PAN3-AS1, PANK1, PANK2, PANK3, PANK4, PANX1, PANX2, PAOX, PAPLN, PAPOLA, PAPOLG, PAPPA, PAPSS1, PAPSS2, PAQR3, PAQR4, PAQR5, PAQR9, PARD3, PARD3B,
PARD6A, PARD6B, PARD6G, PARG, PARK7, PARL, PARM1, PARN, PARP1, PARP10, PARP11, PARP12, PARP14, PARP15, PARP16, PARP2, PARP3, PARP4, PARP6, PARP8, PARP9, PARPBP, PARS2, PART1, PARVA,
PASK, PATE1, PATE2, PATJ, PATL1, PATZ1, PAWR, PAX1, PAX2, PAX3, PAX5, PAX6, PAX6-AS1, PAX7, PAX8, PAX9, PAXBP1, PAXBP1-AS1, PAXIP1, PAXX, PBDC1, PBK, PBLD, PBRM1, PBX1,
PBX2, PBX3, PBXIP1, PC, PCARE, PCBD1, PCBD2, PCBP1, PCBP1-AS1, PCBP2, PCBP4, PCCA, PCCB, PCDH1, PCDH10, PCDH12, PCDH17, PCDH18, PCDH8, PCDH9, PCDHA12, PCDHAC1, PCDHAC2, PCDHB1, PCDHGA7,
PCDHGB1, PCDHGB7, PCDHGC3, PCDHGC4, PCDHGC5, PCED1A, PCED1B, PCF11, PCGEM1, PCGF1, PCGF2, PCGF3, PCGF5, PCGF6, PCID2, PCIF1, PCK1, PCK2, PCLAF, PCLO, PCM1, PCMT1, PCMTD1, PCMTD2, PCNA,
PCNA-AS1, PCNP, PCNT, PCNX1, PCNX2, PCNX3, PCNX4, PCOLCE, PCOLCE2, PCOTH, PCSK1, PCSK4, PCSK5, PCSK7, PCSK9, PCTP, PCYOX1, PCYOX1L, PCYT1A, PCYT2, PDAP1, PDCD1, PDCD10, PDCD11, PDCD1LG2,
PDCD2, PDCD2L, PDCD4, PDCD5, PDCD6, PDCD6IP, PDCD7, PDCL, PDCL3, PDE10A, PDE12, PDE1C, PDE3A, PDE3B, PDE4A, PDE4D, PDE4DIP, PDE5A, PDE6B, PDE6D, PDE6G, PDE7A, PDE7B, PDE8A, PDF,
PDGFA, PDGFB, PDGFC, PDGFD, PDGFRA, PDGFRB, PDGFRL, PDHA1, PDHB, PDHX, PDIA3, PDIA4, PDIA5, PDIA6, PDIK1L, PDK1, PDK2, PDK3, PDK4, PDLIM1, PDLIM2, PDLIM3, PDLIM4, PDLIM5, PDLIM7,
PDP1, PDP2, PDPK1, PDPN, PDPR, PDRG1, PDS5A, PDS5B, PDSS1, PDSS2, PDX1, PDXDC1, PDXDC2P-NPIPB14P, PDXK, PDXP, PDZD11, PDZD7, PDZD8, PDZD9, PDZK1, PDZRN3, PEA15, PEAK1, PEAK3, PEAR1,
PEBP1, PECR, PEF1, PEG10, PELI1, PELI2, PELI3, PELO, PELP1, PEMT, PENK, PEPD, PER1, PER2, PER3, PERM1, PERP, PES1, PET100, PET117, PEX1, PEX10, PEX11A, PEX11B, PEX11G,
PEX12, PEX13, PEX14, PEX16, PEX19, PEX2, PEX26, PEX3, PEX39, PEX5, PEX5L, PEX6, PEX7, PFAS, PFDN1, PFDN2, PFDN4, PFDN5, PFKFB2, PFKFB3, PFKFB4, PFKL, PFKM, PFKP, PFN1,
PFN1P2, PFN2, PFN3, PFN4, PGAM1, PGAM2, PGAM5, PGAP1, PGAP2, PGAP3, PGBD1, PGBD2, PGBD4, PGD, PGF, PGGT1B, PGK1, PGLS, PGM1, PGM2, PGM2L1, PGM3, PGP, PGPEP1, PGPEP1L,
PGRMC1, PGRMC2, PGS1, PHACTR4, PHAF1, PHAX, PHB1, PHB2, PHC1, PHC3, PHETA1, PHETA2, PHF1, PHF10, PHF11, PHF12, PHF13, PHF14, PHF19, PHF2, PHF20, PHF20L1, PHF21A, PHF23, PHF5A,
PHF6, PHF7, PHF8, PHGDH, PHIP, PHKA1, PHKA2, PHKB, PHKG1, PHKG2, PHLDA1, PHLDA2, PHLDA3, PHLDB1, PHLDB2, PHLDB3, PHLPP1, PHOSPHO1, PHOSPHO2, PHOSPHO2-KLHL23, PHOX2A, PHOX2B, PHPT1, PHRF1, PHTF1,
PHTF2, PHYH, PHYHD1, PHYHIPL, PHYKPL, PI15, PI16, PI4K2A, PI4K2B, PI4KA, PI4KAP2, PI4KB, PIAS1, PIAS2, PIAS3, PIAS4, PIBF1, PICALM, PICK1, PIDD1, PIERCE1, PIEZO1, PIEZO2, PIF1, PIGA,
PIGB, PIGC, PIGF, PIGG, PIGH, PIGK, PIGL, PIGM, PIGN, PIGO, PIGP, PIGQ, PIGS, PIGT, PIGU, PIGV, PIGW, PIGX, PIGY, PIGZ, PIH1D1, PIH1D2, PIK3AP1, PIK3C3, PIK3CA,
PIK3CD-AS1, PIK3IP1, PIK3R1, PIK3R2, PIK3R3, PIK3R4, PIK3R5, PIKFYVE, PILRA, PILRB, PIM1, PIM2, PIM3, PIMREG, PIN1, PIN4, PINK1, PINLYP, PINX1, PIP4K2A, PIP4K2B, PIP4K2C, PIP5K1A, PIP5K1B, PIP5KL1,
PIPOX, PIR, PIR-FIGF, PISD, PITHD1, PITPNA, PITPNB, PITPNC1, PITPNM1, PITPNM3, PITRM1, PITX1, PITX3, PIWIL2, PJA1, PJA2, PJVK, PKD1, PKD1L1-AS1, PKD1P1, PKD2, PKD2L2, PKDCC, PKDREJ, PKHD1,
PKIA, PKIB, PKIG, PKM, PKMYT1, PKN1, PKN2, PKN3, PKNOX1, PKNOX2, PKP1, PKP2, PKP3, PKP4, PLA1A, PLA2G10, PLA2G12A, PLA2G15, PLA2G2E, PLA2G3, PLA2G4A, PLA2G4B, PLA2G4C, PLA2G6, PLA2G7,
PLA2R1, PLAA, PLAAT1, PLAAT2, PLAAT3, PLAAT4, PLAAT5, PLAC8, PLAC9, PLAG1, PLAGL1, PLAGL2, PLAT, PLAU, PLAUR, PLBD1, PLBD2, PLCB1, PLCB3, PLCB4, PLCD1, PLCD3, PLCE1, PLCG1, PLCG2,
PLCL2, PLCXD1, PLCXD2, PLCXD3, PLD1, PLD2, PLD3, PLD4, PLD5, PLD6, PLEC, PLEK, PLEK2, PLEKHA1, PLEKHA2, PLEKHA3, PLEKHA5, PLEKHA7, PLEKHA8, PLEKHA8P1, PLEKHB1, PLEKHB2, PLEKHD1, PLEKHF1, PLEKHF2,
PLEKHG1, PLEKHG2, PLEKHG3, PLEKHG4, PLEKHG6, PLEKHG7, PLEKHH1, PLEKHH2, PLEKHH3, PLEKHJ1, PLEKHM1P1, PLEKHM3, PLEKHN1, PLEKHO1, PLEKHO2, PLG, PLGLA, PLGRKT, PLIN1, PLIN2, PLIN3, PLIN4, PLIN5, PLK1, PLK2,
PLK3, PLK4, PLLP, PLOD1, PLOD2, PLOD3, PLP2, PLPBP, PLPP1, PLPP2, PLPP3, PLPP5, PLPP6, PLPP7, PLRG1, PLS1, PLS3, PLSCR1, PLSCR3, PLSCR4, PLXDC1, PLXDC2, PLXNA1, PLXNA2, PLXNB1,
PLXNB2, PLXNB3, PLXNC1, PLXND1, PM20D2, PMAIP1, PMCH, PMEL, PMEPA1, PMF1, PMF1-BGLAP, PMFBP1, PMM1, PMM2, PMP22, PMPCA, PMPCB, PMS1, PMS2, PMS2P1, PMS2P2, PMS2P3, PMS2P4, PMS2P5, PMVK,
PNCK, PNISR, PNKD, PNKP, PNMA1, PNMA2, PNMA8A, PNMA8B, PNMT, PNN, PNO1, PNP, PNPLA2, PNPLA3, PNPLA4, PNPLA5, PNPLA6, PNPLA7, PNPLA8, PNPO, PNPT1, PNRC1, PNRC2, POC1A, POC1B,
POC1B-GALNT4, POC5, PODNL1, PODXL, PODXL2, POFUT1, POFUT2, POFUT3, POFUT4, POGK, POGLUT1, POGLUT2, POGLUT3, POGZ, POLA1, POLA2, POLB, POLD1, POLD2, POLD3, POLD4, POLDIP2, POLDIP3, POLE, POLE2,
POLE3, POLE4, POLG, POLG2, POLH, POLI, POLK, POLL, POLM, POLQ, POLR1A, POLR1B, POLR1C, POLR1D, POLR1E, POLR1G, POLR2A, POLR2B, POLR2C, POLR2D, POLR2E, POLR2F, POLR2G, POLR2H, POLR2I,
POLR2J, POLR2J2, POLR2J3, POLR2J4, POLR2K, POLR2L, POLR2M, POLR3A, POLR3B, POLR3C, POLR3D, POLR3E, POLR3F, POLR3G, POLR3GL, POLR3H, POLR3K, POLRMT, POM121, POM121C, POM121L2, POMGNT2, POMK, POMP, POMT1,
POMT2, POMZP3, PON1, PON2, PON3, POP1, POP4, POP5, POP7, POPDC1, POPDC1-AS1, POPDC2, POPDC3, POR, PORCN, POSTN, POT1, POU2AF1, POU2AF3, POU2F1, POU2F2, POU2F3, POU3F1, POU3F2, POU3F3,
POU4F1, POU4F2, POU4F3, POU6F1, PP14571, PPA1, PPA2, PPAN, PPAN-P2RY11, PPARA, PPARD, PPARG, PPARGC1B, PPAT, PPBPP2, PPCDC, PPCS, PPDPF, PPFIA1, PPFIA3, PPFIA4, PPFIBP1, PPFIBP2, PPHLN1, PPIA,
PPIAL4A, PPIAL4C, PPIAL4D, PPIAL4E, PPIAL4F, PPIAL4G, PPIB, PPIC, PPID, PPIE, PPIEL, PPIF, PPIG, PPIH, PPIL1, PPIL2, PPIL3, PPIL4, PPIL6, PPIP5K1, PPL, PPM1B, PPM1D, PPM1E, PPM1F,
PPM1G, PPM1H, PPM1J, PPM1K, PPM1L, PPM1M, PPM1N, PPME1, PPOX, PPP1CA, PPP1CB, PPP1CC, PPP1R12A, PPP1R12B, PPP1R12C, PPP1R13B, PPP1R13L, PPP1R14A, PPP1R14B, PPP1R14C, PPP1R15A, PPP1R15B, PPP1R16B, PPP1R18, PPP1R1C,
PPP1R2, PPP1R21, PPP1R26, PPP1R27, PPP1R35, PPP1R37, PPP1R3B, PPP1R3C, PPP1R3D, PPP1R3E, PPP1R3F, PPP1R3G, PPP1R42, PPP1R7, PPP1R8, PPP1R9A, PPP1R9B, PPP2CA, PPP2CB, PPP2R1A, PPP2R1B, PPP2R2A, PPP2R3A, PPP2R3B, PPP2R3C,
PPP2R5A, PPP2R5B, PPP2R5C, PPP2R5D, PPP2R5E, PPP3CA, PPP3CA-DT, PPP3CB, PPP3CC, PPP3R1, PPP4C, PPP4R1, PPP4R1L, PPP4R2, PPP5C, PPP6C, PPP6R1, PPP6R2, PPP6R3, PPRC1, PPT1, PPTC7, PPWD1, PQBP1, PRAC1,
PRAC2, PRADC1, PRAF2, PRAME, PRC1, PRCC, PRCD, PRCP, PRDM1, PRDM10, PRDM10-DT, PRDM11, PRDM13, PRDM14, PRDM15, PRDM2, PRDM4, PRDM5, PRDM7, PRDM8, PRDX1, PRDX2, PRDX3, PRDX4, PRDX5,
PRDX6, PREB, PRECSIT, PRELID1, PRELID2, PRELP, PREP, PREPL, PREX1, PREX2, PRG4, PRH1-PRR4, PRICKLE1, PRICKLE2, PRICKLE3, PRICKLE4, PRIM1, PRIM2, PRIMA1, PRIMPOL, PRKAA1, PRKAA2, PRKAB1, PRKAB2, PRKACA,
PRKACB, PRKACG, PRKAG1, PRKAG2, PRKAG3, PRKAR1A, PRKAR1B, PRKAR2A, PRKCA, PRKCB, PRKCD, PRKCE, PRKCG, PRKCH, PRKCI, PRKCQ, PRKCSH, PRKCZ, PRKD2, PRKDC, PRKN, PRKRA, PRKRIP1, PRKX, PRKY,
PRLH, PRLHR, PRLR, PRM1, PRMT1, PRMT2, PRMT2IP, PRMT3, PRMT5, PRMT6, PRMT7, PRMT8, PRMT9, PRNP, PRO0611, PROB1, PROCA1, PROCR, PRODH2, PROM1, PROM2, PRORP, PRORSD1P, PROS1, PROSER1,
PROSER2, PROSER3, PRP4K, PRPF18, PRPF19, PRPF3, PRPF31, PRPF38A, PRPF38B, PRPF39, PRPF4, PRPF40A, PRPF40B, PRPF6, PRPF8, PRPH, PRPS1, PRPS2, PRPSAP1, PRPSAP2, PRR11, PRR12, PRR13, PRR14, PRR14L,
PRR15, PRR15L, PRR16, PRR18, PRR19, PRR20B, PRR20C, PRR20D, PRR29, PRR34, PRR35, PRR5, PRR7, PRRC1, PRRC2C, PRRG2, PRRG4, PRRT2, PRRT3, PRRT4, PRRX1, PRSS1, PRSS12, PRSS22, PRSS23,
PRSS27, PRSS3, PRSS33, PRSS35, PRSS36, PRSS48, PRSS56, PRSS8, PRTFDC1, PRTG, PRUNE1, PRUNE2, PRXL2A, PRXL2B, PRXL2C, PSAP, PSAT1, PSCA, PSD, PSD3, PSD4, PSEN1, PSEN2, PSENEN, PSIP1,
PSKH1, PSKH2, PSMA1, PSMA2, PSMA3, PSMA3-AS1, PSMA4, PSMA5, PSMA6, PSMA7, PSMB1, PSMB10, PSMB2, PSMB3, PSMB4, PSMB5, PSMB6, PSMB7, PSMB8, PSMC1, PSMC2, PSMC3, PSMC3IP, PSMC4, PSMC5,
PSMC6, PSMD1, PSMD10, PSMD11, PSMD12, PSMD13, PSMD14, PSMD2, PSMD3, PSMD4, PSMD5, PSMD6, PSMD7, PSMD8, PSMD9, PSME1, PSME2, PSME3, PSME3IP1, PSME4, PSMF1, PSMG1, PSMG2, PSMG3, PSMG4,
PSORS1C2, PSPC1, PSPH, PSPN, PSRC1, PSTK, PSTPIP2, PTAFR, PTAR1, PTBP1, PTBP2, PTBP3, PTCD1, PTCD2, PTCD3, PTCH1, PTCH2, PTCRA, PTDSS1, PTDSS2, PTEN, PTER, PTGDS, PTGER2, PTGER4,
PTGES, PTGES2, PTGES3, PTGFRN, PTGIR, PTGIS, PTGR1, PTGR2, PTGS2, PTH2, PTH2R, PTHLH, PTK2, PTK2B, PTK6, PTK7, PTMA, PTMS, PTN, PTOV1, PTP4A1, PTP4A2, PTPA, PTPDC1, PTPMT1,
PTPN1, PTPN11, PTPN12, PTPN13, PTPN14, PTPN18, PTPN2, PTPN21, PTPN22, PTPN23, PTPN3, PTPN4, PTPN6, PTPN7, PTPN9, PTPRCAP, PTPRD, PTPRE, PTPRF, PTPRG, PTPRH, PTPRJ, PTPRK, PTPRM, PTPRN,
PTPRS, PTPRU, PTPRVP, PTPRZ1, PTRH1, PTRH2, PTRHD1, PTS, PTTG1, PTTG1IP, PTX3, PUDP, PUF60, PUM1, PUM3, PURA, PURB, PURG, PUS1, PUS10, PUS3, PUS7, PUS7L, PUSL1, PVALB,
PVR, PVRIG, PVT1, PWP1, PWP2, PWWP2A, PWWP2B, PXDC1, PXDN, PXK, PXMP2, PXMP4, PXN, PXT1, PXYLP1, PYCARD, PYCR1, PYCR2, PYCR3, PYDC1, PYGB, PYGL, PYGM, PYGO1, PYGO2,
PYROXD1, PYROXD2, PYY2, QARS, QDPR, QKI, QNG1, QPCT, QPCTL, QPRT, QRFP, QRICH1, QRSL1, QSER1, QSOX1, QTGAL, QTMAN, QTRT1, QTRT2, R3HCC1, R3HCC1L, R3HDM1, R3HDML, RAB10, RAB11A,
RAB11B, RAB11FIP1, RAB11FIP2, RAB11FIP3, RAB11FIP5, RAB12, RAB13, RAB14, RAB15, RAB17, RAB18, RAB19, RAB1A, RAB1B, RAB20, RAB21, RAB22A, RAB23, RAB24, RAB25, RAB26, RAB27A, RAB27B, RAB28, RAB29,
RAB2A, RAB2B, RAB30, RAB32, RAB33B, RAB34, RAB35, RAB37, RAB38, RAB39A, RAB39B, RAB3A, RAB3B, RAB3C, RAB3D, RAB3GAP1, RAB3GAP2, RAB3IL1, RAB3IP, RAB40B, RAB40C, RAB42, RAB43, RAB44, RAB4A,
RAB4B, RAB4B-EGLN2, RAB5A, RAB5B, RAB5C, RAB5IF, RAB6A, RAB6B, RAB7A, RAB8A, RAB8B, RAB9A, RABAC1, RABEP1, RABEP2, RABEPK, RABGAP1, RABGAP1L, RABGEF1, RABGGTA, RABGGTB, RABIF, RABL2A, RABL2B, RABL3,
RABL6, RAC1, RAC2, RAC3, RACGAP1, RACK1, RAD1, RAD17, RAD18, RAD21, RAD21-AS1, RAD21L1, RAD23A, RAD23B, RAD50, RAD51, RAD51AP1, RAD51AP2, RAD51B, RAD51C, RAD51D, RAD51L3-RFFL, RAD52, RAD54B, RAD54L,
RAD9A, RAD9B, RADIL, RAE1, RAET1E, RAET1K, RAET1L, RAF1, RAI1, RAI14, RALA, RALB, RALBP1, RALGAPA1, RALGAPA2, RALGAPB, RALGDS, RALGPS1, RALGPS2, RALY, RAMAC, RAMP1, RAMP2, RAN, RANBP1,
RANBP10, RANBP17, RANBP2, RANBP3, RANBP6, RANBP9, RANGAP1, RANGRF, RAP1A, RAP1B, RAP1GDS1, RAP2A, RAP2B, RAP2C, RAPGEF1, RAPGEF2, RAPGEF3, RAPGEF5, RAPGEF6, RAPGEFL1, RAPH1, RAPSN, RARA, RARB, RARG,
RARRES1, RARRES2, RARS1, RARS2, RASA1, RASA2, RASA3, RASA4, RASA4CP, RASAL1, RASAL2, RASAL3, RASD1, RASEF, RASGEF1A, RASGEF1B, RASGRP1, RASGRP2, RASGRP3, RASIP1, RASL10A, RASL10B, RASL11A, RASL11B, RASSF1,
RASSF10, RASSF2, RASSF3, RASSF4, RASSF6, RASSF7, RASSF8, RASSF9, RAVER1, RAVER2, RAX, RB1, RB1CC1, RBAK, RBAK-RBAKDN, RBBP4, RBBP5, RBBP6, RBBP7, RBBP8, RBBP8NL, RBBP9, RBCK1, RBFA, RBFOX2,
RBFOX3, RBIS, RBKS, RBL1, RBL2, RBM10, RBM12, RBM12B, RBM12B-AS1, RBM14, RBM14-RBM4, RBM15, RBM15B, RBM17, RBM18, RBM19, RBM20, RBM22, RBM23, RBM24, RBM25, RBM26, RBM26-AS1, RBM27, RBM28,
RBM3, RBM33, RBM34, RBM38, RBM39, RBM4, RBM41, RBM42, RBM43, RBM45, RBM47, RBM48, RBM4B, RBM5, RBM6, RBM7, RBM8A, RBMS1, RBMS2, RBMS3, RBMX, RBMX2, RBMXL1, RBP1, RBP4,
RBP5, RBP7, RBPJ, RBPJL, RBPMS, RBPMS2, RBSN, RBX1, RC3H2, RCAN1, RCAN2, RCAN3, RCAN3AS, RCBTB1, RCBTB2, RCC1, RCC2, RCCD1, RCE1, RCHY1, RCL1, RCN1, RCN2, RCOR1, RCOR2,
RCOR3, RCSD1, RD3, RDH10, RDH11, RDH13, RDH14, RDH5, RDM1, RDX, REC8, RECQL, RECQL4, RECQL5, REEP2, REEP3, REEP4, REEP5, REEP6, REL, RELA, RELB, RELCH, RELL1, RELL2,
RELT, REPIN1, REPS1, RER1, RERE, REREP3, RERG, RESF1, RESP18, REST, RETREG2, RETREG3, RETSAT, REV1, REV3L, REX1BD, REXO1, REXO1L1P, REXO1L2P, REXO2, REXO4, RFC1, RFC2, RFC3, RFC4,
RFC5, RFESD, RFFL, RFK, RFLNA, RFNG, RFT1, RFTN1, RFWD3, RFX1, RFX2, RFX3, RHEX, RIDA, RIGI, RIMOC1, RIOX1, RIOX2, RIPOR1, RIPOR2, RIPOR3, RLIG1, RMC1, RMP64, RNF32-DT,
RPP38-DT, RTL10, RTL6, RTL8A, RTL8B, RTL8C, RTRAF, RUBCN, RUMY1, RUMY2, RUMY4, RUSF1, S1PR3, SACK1A, SACK1B, SACK1D, SACK1E, SACK1G, SACK1H, SAMTOR, SANBR, SAXO6, SELENOH, SELENOI, SGF29,
SHFL, SHISAL1, SHISAL2A, SHISAL2B, SHLD1, SHLD2, SHLD2P1, SHLD2P3, SHTN1, SINHCAF, SIRAL1, SIRAL2, SLC33A2, SLC49A3, SLC49A4, SLC60A2, SLC61A1, SLC66A1, SLC66A1LP, SLC66A2, SLC66A3, SLC67A2, SLC71A1, SLC71A2, SLC71A3P,
SLC75A1, SLC9A3-OT1, SLEAR, SLF1, SLF2, SLIRP-OT1, SLX9, SMIM26, SMIM29, SMIM45, SNHG28, SNHG29, SNHG32, SNU13, SPACA9, SPACDR, SPEN-AS1, SPINDOC, SPMIP4, SPMIP5, SPOUT1, SPRING1, SRARP, STEEP1, STMP1,
STN1, STPG3, STUM, STYXL2, SVBP, TAFA2, TAFA3, TAFA4, TAFA5, TAMALIN, TASL, TASOR, TASOR2, TCIM, TEDC1, TEDC2, TEKTIP1, TENT2, TENT4A, TENT4B, TENT5A, TENT5B, TENT5C, TEPSIN, TESMIN,
TEX55, THAP12, TIMCC, TIMM29, TLCD3A, TLE5, TLNRD1, TMEM121B, TMEM131L, TMEM132E-DT, TMEM250, TMEM267, TMEM268, TMEM273, TMEM277P, TMEM94, TMT1A, TMT1B, TNFRSF10A-DT, TOGARAM1, TOP6BL, TRAPPC14, TRIR, TRMO, TSLIG2,
TSLIG3A, TSLIG3B, TSLIG3C, TSPOAP1, TWNK, UQCC6, USF3, UTP25, UTP4, VCF1, VCF2, VEGFD, VIRMA, VMA22, VPS26C, VPS35L, VPS50, VSIR, WASHC2A, WASHC2C, WASHC3, WASHC4, WASHC5, WDCP, WDR97,
WHRN, XTBD1, YJU2, YJU2B, YWHAH-AS1, ZBED11, ZBED8L, ZFTA, ZFTRAF1, ZNF22-AS1, ZNG1A, ZNG1B, ZNG1C, ZNG1E, ZNG1F
